microRNA set: positive regulation of heart contraction (GO:0045823)
Species: Homo sapiens
Database: miEAA, GO Annotations indirect mature

microRNAs (112):
hsa-let-7b-5p hsa-let-7c-5p hsa-miR-100-5p hsa-miR-10a-5p hsa-miR-1199-5p hsa-miR-122-5p hsa-miR-125b-5p hsa-miR-1271-3p hsa-miR-1281 hsa-miR-137-3p hsa-miR-141-3p hsa-miR-142-5p hsa-miR-145-5p hsa-miR-148a-3p hsa-miR-148b-3p hsa-miR-149-5p hsa-miR-152-3p hsa-miR-153-5p hsa-miR-1538 hsa-miR-1908-5p hsa-miR-193a-3p hsa-miR-197-3p hsa-miR-199a-5p hsa-miR-200a-3p hsa-miR-21-5p
hsa-miR-224-5p hsa-miR-23a-5p hsa-miR-23b-5p hsa-miR-26a-5p hsa-miR-26b-5p hsa-miR-29b-3p hsa-miR-30b-5p hsa-miR-30c-5p hsa-miR-3127-3p hsa-miR-3155a hsa-miR-3155b hsa-miR-3160-5p hsa-miR-3187-3p hsa-miR-324-5p hsa-miR-335-5p hsa-miR-33b-3p hsa-miR-361-3p hsa-miR-3622b-5p hsa-miR-3661 hsa-miR-3679-3p hsa-miR-3690 hsa-miR-375-3p hsa-miR-378a-3p hsa-miR-378b hsa-miR-378c
hsa-miR-378d hsa-miR-378e hsa-miR-378f hsa-miR-378h hsa-miR-378i hsa-miR-411-5p hsa-miR-422a hsa-miR-4264 hsa-miR-4286 hsa-miR-4435 hsa-miR-4446-5p hsa-miR-4474-5p hsa-miR-4493 hsa-miR-4524a-3p hsa-miR-4524b-3p hsa-miR-4537 hsa-miR-4662a-5p hsa-miR-4701-5p hsa-miR-4713-5p hsa-miR-4714-3p hsa-miR-4716-5p hsa-miR-4745-3p hsa-miR-4747-3p hsa-miR-4747-5p hsa-miR-4755-3p
hsa-miR-4778-3p hsa-miR-4781-3p hsa-miR-4797-3p hsa-miR-484 hsa-miR-5009-5p hsa-miR-510-3p hsa-miR-515-3p hsa-miR-5196-5p hsa-miR-519e-3p hsa-miR-548s hsa-miR-550a-3-5p hsa-miR-550a-5p hsa-miR-555 hsa-miR-5708 hsa-miR-588 hsa-miR-6126 hsa-miR-615-3p hsa-miR-619-3p hsa-miR-629-3p hsa-miR-631 hsa-miR-663a hsa-miR-6729-3p hsa-miR-6734-3p hsa-miR-6751-3p hsa-miR-6756-3p
hsa-miR-6787-5p hsa-miR-6795-3p hsa-miR-6820-5p hsa-miR-6823-5p hsa-miR-6826-3p hsa-miR-6832-3p hsa-miR-6832-5p hsa-miR-6867-3p hsa-miR-6875-3p hsa-miR-6881-5p hsa-miR-744-5p hsa-miR-8058
